Organism: Homo sapiens
Source: Harmonizome dataset TISSUES Curated Tissue Protein Expression Evidence Scores
Set type: tissue
Association: protein-tissue associations by integrating evidence from manual literature curation
Measurement: association by literature curation

Genes (187):
AARSD1, ACOT1, ACOT4, ACTN4, ADPRM, ALX3, ANXA5, ARFGAP2, ARHGDIA, ARHGEF7, ARL6IP5, ARMH4, ASNSD1, ATP5MJ, ATP7A, ATRAID, AUH, BCL7A, BCL7B, BIRC5, BTBD7, C14orf93, C6orf62, CACNA1D, CACNA2D1,
CALCOCO2, CASD1, CBLB, CCNK, CCNY, CENPBD1P, CEP41, CNTN1, CNTNAP1, COLEC11, CPLX3, CPTP, CYYR1, DCAF11, DCAF4, DET1, DGLUCY, DHPS, DHRS4, DHRS9, DICER1, DLX6, DMAC2, DNAAF2, DTNBP1,
DXO, EFCAB11, ELAVL4, FADS1, FAT4, FCF1, FUCA1, GALP, GOLGA5, GULP1, GZF1, HAND2, HDAC5, HDHD2, HIP1R, HIRIP3, HNRNPC, HOXD8, IGLON5, IGSF9, INSM2, INTS10, IPO4, ITPA, KCNQ2,
KHSRP, KIF1B, KIZ, KNSTRN, LGMN, LRR1, LRRN1, LSM14B, MAB21L1, MARCHF11, MARK3, MAT2B, MCL1, MGST2, MORC2, MSX1, MTFMT, NACA, NACA3P, NBAS, NCOA7, NDRG2, NES, NGRN, NME1,
NME1-NME2, NME2, NRG2, NRL, NUBPL, NUSAP1, NXPH1, NXPH2, OXR1, PAK4, PAQR4, PARD6A, PARD6B, PARD6G, PCK2, PHOX2B, PIP4P1, PISD, PODXL2, POGZ, POMT2, PPP4R3A, PRKCZ, PRORP, PRUNE2,
PSMC2, PTPRR, PTRHD1, RAD17, RAD51B, RAD54B, RAMP1, RAMP2, RGS5, RIMS1, RITA1, RPL17, RPUSD4, SCN11A, SCRIB, SEC11A, SFXN2, SHC1, SKIDA1, SLC11A2, SLC22A17, SLC35B2, SLC9A9, SMIM3, SPATS2,
STARD4, STMN2, TAFA5, TET2, TEX10, TFDP2, THAP11, THOC6, TLE5, TM9SF1, TMEM273, TP73, TPPP, TRMT10B, TTC21B, TTC8, TUBGCP4, TVP23C, UBR7, UEVLD, UFM1, UQCRFS1, VAMP2, WDR77, XRCC5,
XRN1, YIPF4, YIPF5, ZC3H14, ZC4H2, ZFPL1, ZNF343, ZNF540, ZNF547, ZNF747, ZNF839, ZUP1

Gene list: neuroblastoma cell
Malignant tumour cell derived from primitive ganglion cells. Mainly a tumour of childhood. Commonest sites are adrenal medulla and retroperitoneal tissue. The cells may partially differentiate into cells having the appearance of immature neurons. (BRENDA Tissue and Enzyme Source Ontology, BTO_0000931)
